Organism: Caenorhabditis elegans
Source: WormEnrichr library GO Biological Process AutoRIF
Set type: genes linked to the term through PubMed papers that mention both

Genes (35):
- acr-16 (Acetylcholine receptor subunit alpha-type acr-16)
- alfa-1 (ALS/FTD Associated gene homolog)
- asp-1 (Aspartic protease 1)
- ced-9 (Apoptosis regulator ced-9)
- ceh-43 (Homeobox domain-containing protein;Homeobox protein ceh-43)
- cep-1 (Transcription factor cep-1)
- cht-5 (Glycoside hydrolase family 19 catalytic domain-containing protein)
- cpl-1 (Cathepsin L-like)
- daf-16 (Forkhead box protein O)
- egl-1 (Programmed cell death activator egl-1)
- egl-36 (Potassium voltage-gated channel protein egl-36)
- elo-2 (Long chain fatty acid elongase 2)
- exp-1 (Gamma-aminobutyric acid receptor exp-1)
- fat-2 (Delta(12) fatty acid desaturase fat-2;Fatty acid desaturase)
- fat-6 (Delta(9)-fatty-acid desaturase fat-6)
- fat-7 (Delta(9)-fatty-acid desaturase fat-7)
- fcd-2 (FANCD2)
- frm-1 (Moesin/ezrin/radixin homolog 1)
- gcs-1 (Glutamate--cysteine ligase)
- gpb-1 (Guanine nucleotide-binding protein subunit beta-1;WD_REPEATS_REGION domain-containing protein)
- hbl-1 (C2H2-type domain-containing protein;Hunchback-like protein)
- him-14 (MutS protein homolog him-14)
- him-6 (RecQ-like DNA helicase blm-1)
- kel-1 (BTB domain-containing protein)
- map-2 (Methionine aminopeptidase 2)
- mec-12 (Detyrosinated tubulin alpha-3 chain)
- mec-7 (Tubulin beta-1 chain)
- myo-3 (Myosin-3)
- ptl-1 (Microtubule-associated protein)
- rec-1 (uncharacterized protein)
- rol-6 (Cuticle collagen rol-6)
- sel-12 (Presenilin sel-12)
- ser-1 (G-protein coupled receptors family 1 profile domain-containing protein)
- skn-1 (BZIP domain-containing protein;Protein skinhead-1)
- trak-1 (HAP1 N-terminal domain-containing protein)

Set: embryo development ending in birth or egg hatching (GO:0009792)
